Organism: Homo sapiens
Source: TFLink, small-scale evidence

Targets (5):
- AR (androgen receptor): chromatin immunoprecipitation assay, inferred by curator [ReMap, TRRUST]; PMID 29087512, 22102282, 29126285
- AURKA (aurora kinase A): chromatin immunoprecipitation assay, inferred by curator [ReMap, TRRUST]; PMID 29087512, 29126285, 16574658
- SULT2A1 (sulfotransferase family 2A member 1): inferred by curator [TRRUST]; PMID 19497978, 29087512
- UBE2C (ubiquitin conjugating enzyme E2 C): chromatin immunoprecipitation assay, inferred by curator [ReMap, TRRUST]; PMID 21556051, 29087512, 29126285
- VDR (vitamin D receptor): chromatin immunoprecipitation assay, inferred by curator [ReMap, TRRUST]; PMID 29087512, 29126285, 17229570

Transcription factor: MED1 (mediator complex subunit 1)
